Organism: Homo sapiens
Source: ChEA3 tissue library, prostate
Content: genes co-expressed with the factor in samples of this tissue

Co-expressed genes (300):
RP11-680E19.1, MYPN, PCBP3, PRDM14, RP3-476K8.4, CIMIP5, TPRXL, SLC2A14, B3GALT1, KRT18P57, CIMAP2, FNDC7, AL365202.1, DNAI3, CAGE1, DDX11L1, RP11-293K19.1, RP11-4K3__A.3, RP4-803A2.2, HMGB3P9, ACP7, RP11-182I10.2, PAX4, L1TD1, NAP1L4P1,
RP11-44F14.1, CYP21A1P, SLC2A3P2, RLF, RP11-275F13.3, NPAP1P2, HSD3BP5, RP11-163G10.2, FADS6, OTUD6A, PGAM1P5, RP4-631H13.6, RP11-201O14.1, RPL5P4, RPEP3, IRGM, RP1-39G22.4, RP4-665N4.4, CPEB1, CPLX4, CD300LD, WDR47, ACTG1P20, GAPDHP33, RP4-730K3.3,
FAM181B, RPL7P8, RP11-182I10.1, ANKRD55, NDE1P2, RP11-231P20.5, NBPF3, RPS15AP6, RP11-5P18.1, DNAAF6, UTS2, FABP2, TM4SF20, RP5-994D16.12, UBE2V2P4, RP11-430H12.2, MT1XP1, IGSF5, NANOGP1, RP11-426L16.10, AJAP1, FCRL3, METTL21EP, INKA2, AMY1B,
RP1-134O19.3, RP4-713B5.2, RP1-125I3.4, IARS2P1, SLC25A24, FTH1P22, KRT17P5, RP11-460G11.2, RP11-82K18.2, PGAM1P11, RP5-849H19.2, TMEM221, RP3-465N24.5, AMY1A, RP11-216N14.5, GNAT2, RPL39P6, PRDX3P2, RP4-591B8.2, CREG2, TSEN15P2, CLCA3P, RP1-21O18.3, APOC1P1, MYBPC3,
FCRL1, A3GALT2, HSD3B1, FCRL6, LRRC71, LLNLF-173C4.1, HTR3B, FCGR1A, TMCO2, VHLL, RP4-641G12.3, ZNF736P9Y, RP11-335E14.1, CYCSP52, RP11-475E11.2, OR6K1P, HSD3BP4, NPM1P39, CH17-385C13.2, RP5-1155K23.4, ZBP1, RP11-132G19.3, AL445183.1, UBE2V2P3, CTC-539A10.7,
AC242988.1, DPYD, TMPRSS11B, ZNF365, FBXO24, NOC2LP2, BSND, TEX35, SDHDP6, PKD2L2, CTD-2311M21.2, OPRM1, HSD3B2, GAPDHP32, RP11-446E24.4, POU5F1P4, RP11-335G20.7, TNFSF11, DGCR5, RP11-759F5.1, CELA2B, VRTN, CTD-2568A17.1, UBE2D3P3, KRT18P59,
MPL, RP11-569G9.7, KRT17P7, TMA16P2, DBIL5P2, RP11-345P4.6, SNTG1, RP11-460I13.6, CLCN3P1, AL360294.1, C12orf60, CCDC171, ELMOD1, RP11-235D19.2, FPGT-TNNI3K, TTBK1, RPL21P135, RXFP4, CTD-2547L16.3, MASP2, PNPLA1, ANKRD13C, EIF2S2P5, C2CD4D, VSIG8,
CFAP20DC, NUGGC, RP5-1065J22.4, BCORP1, RP11-175P13.3, EVI5, SLC22A15, GPR83, MRPL53P1, RP11-96L14.7, ZMYM1, RP11-201O14.2, GAPDHP72, CEPT1, TRHDE, DOCK8-AS1, DYNLT5, CLLU1, INSL3, AL365181.1, LRIF1, LRRC8C, SHLD1, WDR89, SAMD8,
AKR1B10P2, RP11-558F24.2, SNIP1, RP11-487E1.2, SLC25A44, TMPRSS12, RP11-451O13.1, HORMAD1, DR1, DCDC2B, RP11-177B4.1, MAP2K4P1, LIMS3, KCTD21, RP5-859M6.1, TSACC, RP11-184I16.3, AL138479.3, RP11-244H3.4, XKR8, CYSLTR2, GDAP2, SHISAL2A, MIER1, AC007326.1,
DLGAP3, GEMIN8P4, RP4-654C18.1, DNAJB7, RP1-228H13.2, ZNF530, MSH4, ZNF695, NBPF4, PFN1P8, RP11-84A14.6, BTBD6P1, HNRNPA1P68, AIM2, RP11-167N24.3, ZNF81, RP11-384B12.2, S100A5, SMAP2, PRAMEF1, RP11-101O6.2, HEATR4, TNFRSF9, RP11-454P7.3, METTL6,
RNF182, KIF19, TAF12, CD101, HSPE1P25, ZYG11B, RP11-763B22.3, ONECUT3, RP11-347J14.4, CFAP45, RPS26P15, RPS26P6, RP11-430G17.1, COX6CP13, AC000367.1, RSBN1, IGHVII-28-2, SEPTIN14, SCN1A, RP11-272L13.2, UBE2L5, AC004076.7, NTRK1, RP11-216N14.7, PHTF1,
MT2P1, NANP, H2BC20P, PPP1R8P1, BHMT, RPS13P2, STXBP3, GNAI3, THEM5, RASGRP4, RPS3AP12, C1orf87, AC243756.1, RP11-722G7.1, RP4-620F22.3, S100A7A, OR10J2P, S100A3, RPL26P9, C10orf143, BLACE, RP4-604A21.1, RP5-1065J22.2, ST6GAL2, TTC34

Transcription factor: ZNF699 (zinc finger protein 699)
